Gene class: Cell line expression cluster 16: Thyroid cancer - Neuronal signaling
Species: Homo sapiens
Database: Human Protein Atlas

Genes (242):
CTXN2, EIF2S3B, OR52B6, CRHR2, PRRG3, LGR5, RGL3, NOTO, TMEM63C, FAM174A, ENSG00000267881, PCP4L1, STPG2, IQCM, DCSTAMP, IGSF21, PNMA8B, PCDHA10, DAGLA, PTPRN, KLK11, KCNK9, PERCC1, DCAF4L1, CLNK,
SEMA3E, IAPP, CCDC166, OTOS, SYT1, VWA7, GLIPR1L1, OR1E1, DNAH3, ZNF705D, TMEM269, NLRP9, ENSG00000288520, ADNP2, TMEM59L, ATXN3L, CBLN2, SCG3, ZNF804B, ONECUT2, TUSC3, DPP10, WDR17, CFHR3, CIDEA,
GFRA4, CACNA2D2, VWDE, SV2A, NSF, DMKN, CNTN1, SST, CFHR1, VGF, GALNT13, RIMS2, MFSD6, APOF, SCG5, RET, CALCA, FUT5, GRID2, FAM209A, MAPRE3, SSTR4, CALCB, BECN2, AGMO,
LSAMP, KLRC2, TSSK3, FSCN3, ENPP2, NPHS2, C2CD4C, NTMT2, ZCCHC12, RNF17, DMRTC1, TNR, MT1HL1, KCNJ11, TLL2, GAB4, GDF9, ICA1L, OR1E2, TSPYL5, RFPL3, ISLR2, PP2D1, PCDHA9, SPATA21,
RGS7, DTNA, USP38, CLCNKA, DUSP10, BCAM, KLF10, HUS1B, SFTPB, GRIA3, PCNX2, C17orf114, GPR119, GHSR, DCAF12L2, PABPC1L2B, HOXB2, DNAJB13, SNAP25, ST8SIA3, NSG2, SEPTIN12, PCSK1, NUPR2, AOC2,
STKLD1, DNAJC27, ENSG00000276302, ABCC8, CCDC154, CSMD3, ROM1, ENSG00000272104, SYT2, HHATL, DIO1, MAGEC3, LDHAL6A, CCDC178, CYP4X1, BSCL2, MAB21L4, ZNF483, VN1R5, LASP1NB, UNC80, FAM236A, SLC5A7, C16orf89, CLSTN3,
ADAMTS13, KCNT2, SEZ6, DLL3, TRPC5, HOXB3, SCGB1C1, SYT14, KRTAP22-2, NAP1L2, CHGB, SYT11, OR52E2, HOXB8, STMN4, TEX47, GALNT8, GIPR, CASR, MGAT4C, MAGEA8, PCSK1N, CIART, NPHS1, RIC3,
SLC16A8, ASIC3, PITPNC1, CFAP141, SCG2, CPE, NLRP14, OR8G5, IRX6, HMGCLL1, C7orf78, CSRNP3, ENSG00000263020, CIROP, GABRR1, SNTG2, REM2, ADARB2, LHFPL1, C1GALT1C1L, SMIM32, GPR162, PTPRN2, APLP1, BAALC,
HOXB9, VSTM2A, HOXB5, BPIFC, NEFM, NKAPL, HGFAC, HOXB4, HOXB6, FSCN2, PABPC1L2A, PCDHA5, FGF19, FUT9, E2F6, JUND, CROCC2, EMC10, CACNG2, PRB3, CD300LG, B3GNT4, UCN3, BMP5, B3GALT1,
TMPRSS9, VWA5A, ATF3, PCDHB3, HMGB4, RTL4, RPH3AL, PCDHAC1, VSX1, NCAN, CEACAM5, LRRC3C, PCDHA1, KCNK16, NKAIN2, SYT7, CXorf49C
